GO term: 6-phosphogluconolactonase activity
Species: Drosophila melanogaster
Database: Gene Ontology annotations
Description: Catalysis of the reaction: 6-O-phosphono-D-glucono-1,5-lactone + H2O = 6-phospho-D-gluconate + H+.
Identifier: GO:0017057
Parent terms: is a carboxylic ester hydrolase activity
Aspect: molecular function
Evidence codes: IBA biological aspect of ancestor; IDA direct assay; IEA electronic annotation; ISS sequence or structural similarity

Genes annotated directly (1):
- Pgls (6-phosphogluconolactonase): enables, IDA PMID:105716; IEA; ISS; IBA
